Atg12-Atg5-Atg16 complex (GO:0034274)
Mus musculus, miEAA, GO Annotations indirect mature

microRNAs (14):
mmu-miR-26a-5p, mmu-miR-20a-5p, mmu-miR-3105-5p, mmu-miR-3059-5p, mmu-miR-425-5p, mmu-miR-335-3p, mmu-miR-214-3p, mmu-miR-342-3p, mmu-miR-669a-3p, mmu-miR-669o-3p, mmu-miR-149-5p, mmu-miR-377-3p, mmu-miR-223-3p, mmu-miR-669a-3-3p
